SPINK5 (Homo sapiens): relations recorded in curated interaction databases

SPINK5 interacts with CCR1 (BioGRID) [PMID 33961781]; CSGALNACT1 (BioGRID) [PMID 33961781]; DCAF4 (BioGRID) [PMID 30945288]; FOS (BioGRID) [PMID 33961781]; FSTL1 (BioGRID) [PMID 33961781]; GEM (HPRD) [PMID 12093360]; ISCA2 (BioGRID) [PMID 33961781]; PLD5 (BioGRID) [PMID 33961781]; PRPF8 (BioGRID) [PMID 28515276]; PRSS1 (HPRD) [PMID 10419450]; RHOA (HPRD) [PMID 12093360]; SOX2 (BioGRID) [PMID 34732716]; TEX14 (IntAct/BioGRID) [PMID 32707033]; TFG (IntAct/BioGRID) [PMID 26186194, 28514442, 33961781].